Organism: Homo sapiens
Source: Human Phenotype Ontology gene annotations

Genes with this phenotype in their diseases (22):
- RNF113A (ring finger protein 113A): Trichothiodystrophy (ORPHA:33364, occasional)
- PNPT1 (polyribonucleotide nucleotidyltransferase 1): Spinocerebellar ataxia type 25 (ORPHA:101111, frequent)
- MPLKIP (M-phase specific PLK1 interacting protein): Trichothiodystrophy (ORPHA:33364, occasional)
- TBC1D24 (TBC1 domain family member 24): Progressive myoclonic epilepsy with dystonia (ORPHA:352596, occasional)
- PEX10 (peroxisomal biogenesis factor 10): Autosomal recessive ataxia due to PEX10 deficiency (ORPHA:247815, frequent)
- ERCC3 (ERCC excision repair 3, TFIIH core complex helicase subunit): Trichothiodystrophy (ORPHA:33364, occasional)
- DBR1 (debranching RNA lariats 1): Trichothiodystrophy (ORPHA:33364, occasional)
- DAB1 (DAB adaptor protein 1): Spinocerebellar ataxia type 37 (ORPHA:363710, frequent)
- EMC1 (ER membrane protein complex subunit 1): Global developmental delay-visual anomalies-progressive cerebellar atrophy-truncal hypotonia syndrome (ORPHA:480898, very frequent)
- CARS1 (cysteinyl-tRNA synthetase 1): Trichothiodystrophy (ORPHA:33364, occasional)
- FMR1 (fragile X messenger ribonucleoprotein 1): Fragile X-associated tremor/ataxia syndrome (ORPHA:93256, frequent)
- KIF1A (kinesin family member 1A): Autosomal spastic paraplegia type 30 (ORPHA:101010, occasional)
- TXN2 (thioredoxin 2): Combined oxidative phosphorylation defect type 29 (ORPHA:478029, very frequent)
- GTF2H5 (general transcription factor IIH subunit 5): Trichothiodystrophy (ORPHA:33364, occasional)
- BTD (biotinidase): biotinidase deficiency (OMIM:253260)
- AARS1 (alanyl-tRNA synthetase 1): Trichothiodystrophy (ORPHA:33364, occasional)
- CAMLG (calcium modulating ligand): congenital disorder of glycosylation, type IIz (OMIM:620201, 1/1)
- ITPR1 (inositol 1,4,5-trisphosphate receptor type 1): spinocerebellar ataxia type 29 (OMIM:117360, 3/14); aniridia-cerebellar ataxia-intellectual disability syndrome (OMIM:206700, 1/2)
- ERCC2 (ERCC excision repair 2, TFIIH core complex helicase subunit): Trichothiodystrophy (ORPHA:33364, occasional)
- GTF2E2 (general transcription factor IIE subunit 2): Trichothiodystrophy (ORPHA:33364, occasional)
- TARS1 (threonyl-tRNA synthetase 1): Trichothiodystrophy (ORPHA:33364, occasional)
- CARS2 (cysteinyl-tRNA synthetase 2, mitochondrial): Combined oxidative phosphorylation defect type 27 (ORPHA:477774, occasional)

Genes in whose patients this phenotype was looked for and not seen (1):
- PTPMT1 (protein tyrosine phosphatase mitochondrial 1): neurodevelopmental disorder with ataxia and brain abnormalities (OMIM:621199, 0/3)

Phenotype: Diffuse cerebellar atrophy
Diffuse unlocalised atrophy affecting the cerebellum.
Identifier: HP:0100275
Parent terms: is a Cerebellar atrophy
